# Proximal Myopathy

Organism: Homo sapiens
Source: Harmonizome dataset DisGeNET Gene-Disease Associations
Set type: disease
Association: gene-disease associations curated from genetic association studies
Measurement: genetic association by data aggregation from genome-wide association and other genetic association studies

Genes (7):
- VCP (valosin containing protein)
- SCN4A (sodium voltage-gated channel alpha subunit 4)
- MICU1 (mitochondrial calcium uptake 1)
- MYH2 (myosin heavy chain 2)
- MYH7 (myosin heavy chain 7)
- DOK7 (docking protein 7)
- CAV3 (caveolin 3)

Link: https://www.disgenet.org/browser/0/1/0/C0410198
